GO term: regulation of cell growth by extracellular stimulus
Species: Mus musculus
Database: Gene Ontology annotations
Description: Any process in which external signals modulate the frequency, rate or extent of cell growth, the irreversible increase in size of a cell over time.
Identifier: GO:0001560
Synonyms: interpretation of external signals that regulate cell growth; regulation of cell growth by detection of exogenous stimulus; regulation of cell growth by sensing of exogenous stimulus; regulation of growth by exogenous signal; regulation of growth by exogenous stimuli; regulation of growth by exogenous stimulus
Parent terms: is a regulation of cell growth; part of cellular response to stimulus
Aspect: biological process
Evidence codes: IDA direct assay; IMP mutant phenotype; ISO sequence orthology

Genes annotated directly (3):
- Kif26a (kinesin family member 26A): involved in, IMP PMID:19914172
- Myocd (myocardin): acts upstream of or within, IDA PMID:11439182
- Ppan (peter pan homolog): acts upstream of or within, ISO PMID:10873382
